P00021 FGF signaling pathway
Rattus norvegicus, miEAA, miRWalk Pathways mature

microRNAs (13):
- rno-miR-132-3p
- rno-miR-212-3p
- rno-miR-214-3p
- rno-miR-24-3p
- rno-miR-290
- rno-miR-320-3p
- rno-miR-322-5p
- rno-miR-331-3p
- rno-miR-335
- rno-miR-384-5p
- rno-miR-494-3p
- rno-miR-99a-5p
- rno-miR-9a-5p
